DQP-26
Homo sapiens, Probes & Drugs

Targets (4):
- GRIN2B (glutamate ionotropic receptor NMDA type subunit 2B): cellular pActivity 4.66
- GRIN2A (glutamate ionotropic receptor NMDA type subunit 2A): cellular pActivity 4.68
- GRIN2C (glutamate ionotropic receptor NMDA type subunit 2C): cellular pActivity 6.11
- GRIN2D (glutamate ionotropic receptor NMDA type subunit 2D): cellular pActivity 6.36
